cellular response to dopamine
Macaca mulatta, Gene Ontology annotations

Any process that results in a change in state or activity of a cell (in terms of movement, secretion, enzyme production, gene expression, etc.) as a result of a dopamine stimulus.

Identifier: GO:1903351
Parent terms: is a cellular response to catecholamine stimulus; is a response to dopamine
Child terms with annotated genes: serotonin receptor signaling pathway (14); G protein-coupled dopamine receptor signaling pathway (18)
Aspect: biological process
Evidence codes: IEA electronic annotation

Genes annotated directly (2):
- LRRK2 (leucine rich repeat kinase 2): involved in, IEA
- TGM2 (transglutaminase 2): involved in, IEA

Further genes annotated to more specific terms (30):
- A0A1D5QXE5
- ADCY6 (adenylate cyclase 6)
- DRD1 (dopamine receptor D1)
- DRD2 (dopamine receptor D2)
- DRD3 (dopamine receptor D3)
- DRD4 (dopamine receptor D4)
- DRD5 (dopamine receptor D5)
- FLNA (filamin A)
- GNA11 (G protein subunit alpha 11)
- GNA14 (G protein subunit alpha 14)
- GNA15 (G protein subunit alpha 15)
- GNAI1 (G protein subunit alpha i1)
- GNAL (G protein subunit alpha L)
- GNAO1 (G protein subunit alpha o1)
- GNB5 (G protein subunit beta 5)
- HTR1A (5-hydroxytryptamine receptor 1A)
- HTR2A (5-hydroxytryptamine receptor 2A)
- HTR2B (5-hydroxytryptamine receptor 2B)
- HTR2C (5-hydroxytryptamine receptor 2C)
- HTR3A (5-hydroxytryptamine receptor 3A)
- HTR3B (5-hydroxytryptamine receptor 3B)
- HTR3C (5-hydroxytryptamine receptor 3C)
- HTR3E (5-hydroxytryptamine receptor 3E)
- HTR4 (5-hydroxytryptamine receptor 4)
- HTR6 (5-hydroxytryptamine receptor 6)
- HTR7 (5-hydroxytryptamine receptor 7)
- LOC694289
- PTGER1 (prostaglandin E receptor 1)
- RGS9 (regulator of G protein signaling 9)
- SLC1A1 (solute carrier family 1 member 1)
